KMS12BM HAEMATOPOIETIC AND LYMPHOID TISSUE
Homo sapiens, Enrichr library Cancer Cell Line Encyclopedia

Set type: genes highly expressed in a cancer cell line relative to other lines
Resource: https://portals.broadinstitute.org/ccle/home

Genes (195):
ESR2, ACTL8, LOC100271722, TASL, KREMEN2, SIT1, CFAP92, TEX13A, OR1A1, CCDC191, ZMIZ2, ABHD1, SEPTIN1, TBX21, LOC653739, SUSD3, H1-4, RTP1, ERCC4, SLC25A45, NDUFAF3, CD300A, BHLHE41, LAX1, XK,
CD37, SLC25A53, LCN8, GALNTL5, LOC728743, PNOC, SLC2A11, FAM9B, LOC400958, ALKBH4, FAS-AS1, SHISAL2A, F9, CD300LB, MEI1, ZBP1, GIPR, DPY19L2P3, CECR3, DRC9, RAB42, KISS1R, CD27, WAS, DERL3,
PIM2, CCR2, CABIN1, TAKR, OMD, LOC100505644, TRBC2, FAM78A, TEX9, LOC255480, IL5RA, LOC285972, CCDC159, OR1F2P, SELPLG, LOC646762, LOC100505681, ANKDD1A, LAMP5, UBE2D4, FLJ35390, LOC400236, ANKLE1, OGDH, ACBD4,
LOC100505853, TBX10, AP5B1, SON, LSP1, NKAPP1, TRAF3, POLD2, CEP128, IKZF1, JAKMIP3, SNAI3, NAALADL1, IRF5, BRF1, LINC00470, CFAP47, SPATA31F1, LOC100506489, CHMP7, SLC30A8, IRF4, SNAPC5, SEPTIN3, CPO,
PRSS21, CCR10, LOC100505683, ZNHIT2, LOC100505878, ACY3, ZNF800, ZNF829, MZB1, EZH1, SMYD4, NLRC3, LOC100507321, SLA2, ABHD14A, IGHD, RAMP2, IL21R, NAIF1, SPAG6, LOC145663, NR1I3, RNASE6, LOC401431, LOC91149,
LOC100507330, PPP1R9B, SH2D3C, LOC388387, PGM5, LIME1, LOC100130522, KCNA3, CTAG2, LOC100505650, AXDND1, TMEM121, LUZP4, JSRP1, ACSS1, LIPC, TENT5C, LOC100130700, FGF16, STK4, PSMA2, ZNF619, ZNF257, ORAI2, LOC200772,
SIRT4, COX7B2, EGFEM1P, WFDC6, NXT2, LOC100505841, GM2A, TLR9, CYP7A1, TBX5, STK32C, LCT, NEK8, LCN10, PRDM10-DT, TNFRSF17, IGLV7-43, RITA1, FCHSD2, CCDC78, TMEM52, CIMIP4, IFNAR2, TRAV10, DSCR8,
LOC100506172, PASD1, NCKAP1L, LRRC25, LOC100287814, STPG3, RNASE11, ELOVL3, PLD4, ZNF556, OR8G2P, DSCR4, KCNV2, TNFRSF18, LOC100287177, PRKG1, GHRLOS, TIMM22, FLJ41484, ARMC2
